GO term: neuron differentiation
Species: Bos taurus
Database: Gene Ontology annotations
Description: The process in which a relatively unspecialized cell acquires specialized features of a neuron.
Identifier: GO:0030182
Parent terms: is a cell differentiation; part of generation of neurons
Child terms with annotated genes: noradrenergic neuron differentiation (5); central nervous system neuron differentiation (54); hair cell differentiation (18); mechanoreceptor differentiation (19); photoreceptor cell differentiation (17); neuron fate commitment (15); neuron development (380); peripheral nervous system neuron differentiation (2); neuroendocrine cell differentiation (4); dopaminergic neuron differentiation (13); GABAergic neuron differentiation (3); glutamatergic neuron differentiation (4)
Aspect: biological process
Further genes annotated only to more specific terms: 398
Evidence codes: IBA biological aspect of ancestor; IEA electronic annotation; ISS sequence or structural similarity

Genes annotated directly (3):
- VXN (vexin): involved in, IEA; ISS; IBA
- TUBA1A (tubulin, alpha 1a): involved in, IBA; IEA
- FUT9 (fucosyltransferase 9): involved in, IEA; ISS

Genes annotated directly: involved in, IBA (53):
- ACSL3 (acyl-CoA synthetase long chain family member 3)
- ACSL4 (acyl-CoA synthetase long chain family member 4)
- ASCL2 (achaete-scute family bHLH transcription factor 2)
- CASP3 (caspase 3)
- EGFR (epidermal growth factor receptor)
- EMX1 (empty spiracles homeobox 1)
- EMX2 (empty spiracles homeobox 2)
- EN1 (engrailed homeobox 1)
- EN2 (engrailed homeobox 2)
- ID2 (inhibitor of DNA binding 2)
- ID3 (inhibitor of DNA binding 3)
- ID4 (inhibitor of DNA binding 4)
- INSM1 (INSM transcriptional repressor 1)
- LHX2 (LIM homeobox 2)
- LHX4 (LIM homeobox 4)
- LHX6 (LIM homeobox 6)
- LHX8 (LIM homeobox 8)
- LHX9 (LIM homeobox 9)
- LMX1A (LIM homeobox transcription factor 1 alpha)
- LMX1B (LIM homeobox transcription factor 1 beta)
- LOC112443216 (tubulin alpha-1C chain)
- LOC781679 (transcription factor SOX-3)
- LOC782966 (tubulin alpha-1 chain)
- MET (MET proto-oncogene, receptor tyrosine kinase)
- NNAT (neuronatin)
- NOTO (notochord homeobox)
- NR2E3 (nuclear receptor subfamily 2 group E member 3)
- PPP1CC (protein phosphatase 1 catalytic subunit gamma)
- RTN4 (reticulon 4)
- SNPH (syntaphilin)
- SOX11 (SRY-box transcription factor 11)
- SOX12 (SRY-box transcription factor 12)
- SOX14 (SRY-box transcription factor 14)
- SOX15 (SRY-box transcription factor 15)
- SOX21 (SRY-box transcription factor 21)
- TUBA1B (tubulin, alpha 1b)
- TUBA1C (tubulin alpha 1c)
- TUBA1D (tubulin, alpha 3d)
- TUBA4A (tubulin alpha 4a)
- VAX1 (ventral anterior homeobox 1)
- VAX2 (ventral anterior homeobox 2)
- WNT1 (Wnt family member 1)
- WNT10A (Wnt family member 10A)
- WNT10B (Wnt family member 10B)
- WNT11 (Wnt family member 11)
- WNT16 (Wnt family member 16)
- WNT2 (Wnt family member 2)
- WNT4 (Wnt family member 4)
- WNT5A (Wnt family member 5A)
- WNT6 (Wnt family member 6)
- WNT7A (Wnt family member 7A)
- WNT8A (Wnt family member 8A)
- WNT8B (Wnt family member 8B)

Genes annotated directly: involved in, IEA (22):
- ARX (aristaless related homeobox)
- DPYSL5 (dihydropyrimidinase like 5)
- NOVA2 (NOVA alternative splicing regulator 2)
- ERCC6 (ERCC excision repair 6, chromatin remodeling factor)
- ATP2B2 (ATPase plasma membrane Ca2+ transporting 2)
- FAT4 (FAT atypical cadherin 4)
- WNT7B (Wnt family member 7B)
- HIPK2 (homeodomain interacting protein kinase 2)
- ASCL1 (achaete-scute family bHLH transcription factor 1)
- LDB1 (LIM domain binding 1)
- USH2A (usherin)
- SMARCA1 (SWI/SNF related, matrix associated, actin dependent regulator of chromatin, subfamily a, member 1)
- MYT1L (myelin transcription factor 1 like)
- SHH (sonic hedgehog signaling molecule)
- BAIAP2 (BAR/IMD domain containing adaptor protein 2)
- OLIG2 (oligodendrocyte transcription factor 2)
- GDNF (glial cell derived neurotrophic factor)
- CEND1 (cell cycle exit and neuronal differentiation 1)
- NTRK2 (neurotrophic receptor tyrosine kinase 2)
- NRBP2 (nuclear receptor binding protein 2)
- PRDM12 (PR/SET domain 12)
- LRRK2 (leucine rich repeat kinase 2)

Genes annotated directly: involved in, ISS (8):
- RNF112 (ring finger protein 112)
- MEF2C (myocyte enhancer factor 2C)
- CDK5 (cyclin dependent kinase 5)
- POU4F2 (POU class 4 homeobox 2)
- NIF3L1 (NGG1 interacting factor 3 like 1)
- DDIT4 (DNA damage inducible transcript 4)
- CDK5R1 (cyclin dependent kinase 5 regulatory subunit 1)
- ITM2C (integral membrane protein 2C)
